protoporphyrin ferrochelatase activity
Bos taurus, Gene Ontology annotations

Catalysis of the reaction: heme B (protoheme) + H+ = Fe(2+) + protoporphyrin IX.

Identifier: GO:0004325
Synonyms: ferro-protoporphyrin chelatase activity; protoheme ferro-lyase (protoporphyrin-forming); protoheme ferro-lyase activity; protoheme ferrolyase activity
Parent terms: is a lyase activity
Aspect: molecular function
Evidence codes: IBA biological aspect of ancestor; IEA electronic annotation; ISS sequence or structural similarity

Genes annotated directly (1):
- FECH (ferrochelatase): enables, IEA; ISS; IBA
